Curated Gene Ontology annotations of one organism (part 11 of 13)
Evidence codes: EXP inferred from experiment; IDA direct assay; IEP expression pattern; IMP mutant phenotype; ISS sequence or structural similarity; NAS non-traceable author statement; ND no data; TAS traceable author statement

cytoplasm (cellular component, GO:0005737)
- HYPK (Huntingtin-interacting protein K): located in, ISS
- MMUT: located in, ISS
- RPL10: located in, ISS
- RPL7 (Large ribosomal subunit protein uL30): located in, ISS
- RBM22: located in, ISS
- NDUFA13: located in, ISS
- NUDT12: located in, ISS
- UBA52 (Ubiquitin-ribosomal protein eL40 fusion protein): located in, ISS
- SULT1A1: located in, ISS
- AXDND1: located in, ISS
- RPS8: located in, ISS
- PRDX6: located in, ISS
- RPL19 (Large ribosomal subunit protein eL19): located in, ISS
- COPS3 (COP9 signalosome complex subunit 3): located in, ISS
- HYLS1: located in, ISS
- TRIM5: located in, ISS
- PSMA1 (Proteasome subunit alpha type-1): located in, ISS
- DDX4: located in, ISS
- ADAD2: located in, ISS
- RPS3A: located in, ISS
- NAA35: located in, ISS
- ACTRT1: located in, ISS
- GPI: located in, ISS
- RGN: located in, ISS
- WDR48: located in, ISS
- ACTL7A: located in, ISS
- GDPGP1: located in, ISS
- PSMC4 (26S proteasome regulatory subunit 6B): located in, ISS
- LSG1: located in, ISS
- CDC42: located in, ISS
- PIN1: located in, ISS
- ARHGDIA: located in, ISS
- RPS24: located in, ISS
- RFX2: located in, ISS
- RPL4 (Large ribosomal subunit protein uL4): located in, ISS
- RPL27 (Large ribosomal subunit protein eL27): located in, ISS
- RAB1B: located in, ISS
- TUBD1: located in, ISS
- CRY1: located in, ISS
- TSC22D1: located in, ISS
- GNAI2: located in, ISS
- RPS6: located in, ISS
- ACSBG1: located in, ISS
- RPL38 (Large ribosomal subunit protein eL38): located in, ISS
- RPL3 (Large ribosomal subunit protein uL3): located in, ISS
- RPL27A (Large ribosomal subunit protein uL15): located in, ISS
- RPL10A (Large ribosomal subunit protein uL1): located in, ISS
- CAPN2: located in, ISS
- DCAF12: located in, ISS
- PTP4A1: located in, EXP PMID:10814835
- BCAR3: located in, ISS
- CASP3: located in, ISS
- ASRGL1: located in, ISS
- RPS20 (Small ribosomal subunit protein uS10): located in, ISS
- SOD1: located in, ISS
- DAB1: located in, ISS; is active in, ISS
- RAE1: located in, ISS
- ZNF322 (Zinc finger protein 322): located in, ISS
- TSGA10 (Testis-specific gene 10 protein): located in, ISS
- SNCA: located in, ISS
- BGLAP: located in, ISS
- CES1: located in, ISS
- HAGH: located in, ISS
- ALKBH8: located in, ISS
- PEX6: located in, ISS
- PSMC2: located in, ISS
- RNF220: located in, ISS
- MYD88: located in, ISS
- RPL10L: located in, ISS
- DNAI3: located in, ISS
- RPL24: located in, ISS
- Q4R7N0: located in, ISS
- IL1A: located in, ISS
- AHCY: located in, ISS
- DAZAP2: located in, ISS
- BZW2: located in, ISS
- SRY (Sex-determining region Y protein): located in, ISS
- ARL6IP5: located in, ISS
- SMN1: located in, ISS
- ZNF425: located in, ISS
- GPN2: located in, ISS
- HENMT1: located in, ISS
- CCT8: located in, ISS
- PYCR3: located in, ISS
- XRRA1: located in, ISS
- NOP56: located in, ISS
- ID2: located in, ISS
- CBS: located in, ISS
- G7PAP7: located in, ISS (part of mesenchymal stem cell)
- INTS9: located in, ISS
- NGLY1: located in, ISS
- Q4R8E5: located in, ISS
- GNB2L1: located in, ISS
- Q4R7C6: located in, ISS
- CBLL2: located in, ISS
- ATXN10: located in, ISS
- RAN: located in, ISS
- CFAP91: located in, ISS
- RPL13A: located in, ISS
- RTCB: located in, ISS
- G7PMI2: located in, ISS (part of mesenchymal stem cell)
- ZUP1: located in, ISS
- NAA20: located in, ISS
- RPL5 (Large ribosomal subunit protein uL18): located in, ISS
- RPL9 (Large ribosomal subunit protein uL6): located in, ISS
- SARS1: located in, ISS
- RPL32 (Large ribosomal subunit protein eL32): located in, ISS
- SPMIP6 (Sperm microtubule inner protein 6): located in, ISS
- GLYCTK: located in, ISS
- DTWD2: located in, ISS
- CARS1: located in, ISS
- EID3: located in, ISS
- HSP90AA1: located in, ISS
- DNAAF8: located in, ISS
- RANBP3 (Ran-binding protein 3): located in, ISS
- DPH3: located in, ISS
- RPL26 (Large ribosomal subunit protein uL24): located in, ISS
- Q4R993: located in, ISS
- RIC8A: located in, ISS
- ATE1: located in, ISS
- Q4R3D3: located in, ISS
- NSUN7: located in, ISS
- RAB5A: located in, ISS
- RPS26: located in, ISS
- USP50: located in, ISS
- CFAP52: located in, ISS
- MLC1: located in, ISS
- USP16: is active in, ISS
- PANK4 (4'-phosphopantetheine phosphatase): located in, ISS
- MON1B: located in, ISS
- APP: located in, ISS
- PTGES3: located in, ISS
- CYP1A1: located in, ISS
- RAB8A: located in, ISS
- DDX5: located in, ISS
- BOLL (Protein boule-like): located in, ISS
- HPRT1: located in, ISS
- AOX2: located in, ISS
- RRM2: located in, ISS
- FKTN: located in, ISS
- G7P4P6: located in, ISS
- TTC12: located in, ISS
- G7Q2P5: located in, ISS
- PRMT5: located in, ISS
- COPS4: located in, ISS
- GSKIP: located in, ISS
- HPGD: located in, IDA (part of granulosa cell) PMID:15522934
- MEIOB: located in, ISS
- AKTIP: located in, ISS
- YWHAB: located in, ISS
- ATCAY: located in, ISS
- GPRASP3 (G protein-coupled receptor associated sorting protein 3): located in, ISS
- EIF2B3: located in, ISS
- UFL1: located in, ISS
- CAPN3: located in, ISS
- RPL29 (Large ribosomal subunit protein eL29): located in, ISS
- EIF2AK1: located in, ISS
- SERPINB6 (Serpin B6): located in, ISS
- CABS1: located in, ISS
- CBR1: located in, ISS
- NHERF1: located in, ISS
- RPL35A (Large ribosomal subunit protein eL33): located in, ISS
- HNRNPK: located in, ISS
- DDX1: located in, ISS
- EIF2B1: located in, ISS
- PRDX2: located in, ISS
- G7NZK8: located in, ISS
- MT2: located in, ISS
- HSP90AB1: located in, ISS
- TP53: located in, ISS
- SEPTIN4: located in, ISS
- CBLL1: located in, ISS
- STRADA: located in, ISS
- HMGB1: located in, ISS
- RPS11 (Small ribosomal subunit protein uS17): located in, ISS
- MAEL: located in, ISS
- AR: located in, ISS
- RELT: located in, ISS
- KATNA1: located in, ISS
- G7NYZ8: located in, ISS
- DAZL (Deleted in azoospermia-like): located in, ISS
- GAP43 (Neuromodulin): located in, ISS
- ABHD8: located in, ISS
- KCNIP4: located in, ISS
- BEX1: located in, ISS
- FOXP3: located in, ISS
- EIF4A3: located in, ISS
- MAEA: located in, ISS
- CLN3: located in, ISS
- GSTCD (Glutathione S-transferase C-terminal domain-containing protein): located in, ISS
- CRYAB: located in, ISS
- MIF: located in, ISS
- RPL7A (Large ribosomal subunit protein eL8): located in, ISS
- IFIT1: located in, ISS
- NARS1: located in, ISS
- RBM4: located in, ISS
- RBM46: located in, ISS
- RPL22 (Large ribosomal subunit protein eL22): located in, ISS
- HSD17B5: located in, ISS
- YTHDF2: located in, ISS
- STIP1 (Stress-induced-phosphoprotein 1): located in, ISS
- I7GAS4: located in, ISS
- CCT5: located in, ISS
- GTSF1 (Gametocyte-specific factor 1): located in, ISS
- SLC30A1: located in, ISS
- FAXDC2: located in, ISS
- APOBEC3G: located in, ISS
- CDC123: located in, ISS
- CYP4F45: located in, ISS
- CDK5RAP2: located in, ISS
- RPL15 (Large ribosomal subunit protein eL15): located in, ISS
- UFM1: located in, ISS
- SLU7: located in, ISS
- AZI2 (5-azacytidine-induced protein 2): located in, ISS
- DNALI1: located in, ISS
- RPL30 (Large ribosomal subunit protein eL30): located in, ISS
- VIM: located in, ISS
- DYRK3: located in, ISS
- ASB8 (Ankyrin repeat and SOCS box protein 8): located in, ISS
- Q4R750 (Cilium assembly protein DZIP1): located in, ISS
- TENT5C: located in, ISS
- DNAI7: located in, ISS
- SYT1: located in, ISS
- CCT2: located in, ISS
- A0A2K5U0U5: located in, ISS
- HDAC11: located in, TAS PMID:12711221
- G7PAK4 (Eukaryotic translation initiation factor 2 subunit 1): located in, ISS
- ZNF574: located in, ISS
- SOX30: located in, ISS
- SIRT2: located in, ISS
- SRP54: located in, ISS
- SESN1: located in, ISS
- FAM220A: located in, ISS
- PYCR2: located in, ISS
- TERF2IP: located in, ISS
- ISYNA1: located in, ISS
- DRC9: located in, ISS
- ECSIT: located in, ISS
- TKTL1: located in, ISS
- RPL18: located in, ISS
- MPI: located in, ISS
- CDADC1: located in, ISS

cytoplasmic dynein complex (cellular component, GO:0005868)
- DYNLL1: part of, ISS

cytoplasmic microtubule (cellular component, GO:0005881)
- KIF2C: colocalizes with, ISS

cytoplasmic ribonucleoprotein granule (cellular component, GO:0036464)
- TRIM5: located in, ISS
- SMN1: located in, ISS

cytoplasmic side of plasma membrane (cellular component, GO:0009898)
- GNAI2: located in, ISS
- RGS8: located in, ISS
- HCK: located in, ISS

cytoplasmic side of rough endoplasmic reticulum membrane (cellular component, GO:0098556)
- RPL27: located in, ISS
- RPS26: located in, ISS

cytoplasmic stress granule (cellular component, GO:0010494)
- DAZAP2: located in, ISS
- DDX1: located in, ISS
- RBM4: located in, ISS
- YTHDF2: located in, ISS
- DYRK3: located in, ISS

cytoplasmic vesicle (cellular component, GO:0031410)
- TMEM35A: located in, ISS
- G7NXS8: located in, ISS
- SOD1: located in, ISS
- MYOC: located in, ISS
- RAB5A: located in, ISS
- MLC1: located in, ISS
- APP: located in, ISS

cytoplasmic vesicle membrane (cellular component, GO:0030659)
- SLC32A1: located in, ISS
- NSG1: located in, ISS
- ZPLD1 (Zona pellucida-like domain-containing protein 1): located in, ISS
- GPR18 (N-arachidonyl glycine receptor): located in, ISS
- ZDHHC13: located in, ISS
- AQP7: located in, ISS
- GABRA1: located in, ISS
- MCOLN1: located in, ISS
- SPIRE1: located in, ISS
- SLC30A1: located in, ISS

cytoskeleton (cellular component, GO:0005856)
- ACTB: located in, ISS
- DYNLL1: located in, ISS

cytosol (cellular component, GO:0005829)
- ATP6V1E1: located in, ISS
- RNF146: located in, ISS
- SULT1C4: located in, IDA PMID:31100221
- DNAJC2: located in, ISS
- SKP1: located in, ISS
- SOD1: located in, ISS
- PPT1: located in, ISS
- SNCA: located in, ISS
- AGBL2: located in, ISS
- ALKBH8: located in, ISS
- PEX6: located in, ISS
- IL1A: located in, ISS
- AKR1C1: located in, ISS
- SMN1: located in, ISS
- Q4R5H4: located in, ISS
- PYCR3: located in, ISS
- PRKCG: located in, ISS
- SARS1: located in, ISS
- Q4R3D3: located in, ISS
- SNRPD1: located in, ISS
- AOX2: located in, ISS
- G7P4P6: located in, ISS
- PRMT5: located in, ISS
- STMN3 (Stathmin-3): located in, ISS
- HSPA14 (Heat shock 70 kDa protein 14): located in, ISS
- AP5M1: located in, ISS
- CAPN3: located in, ISS
- DDX1: located in, ISS
- ALDH1A1: located in, ISS
- G7P9Z4: located in, ISS
- GLUL: located in, ISS
- KCNIP4: located in, ISS
- PGK1: located in, ISS
- Q4R5A0: located in, ISS
- YTHDF2: located in, ISS
- Q4R501: located in, ISS
- SPG21: located in, ISS
- SULT2A1: located in, IDA PMID:31100221
- SIRT2: located in, ISS

cytosolic large ribosomal subunit (cellular component, GO:0022625)
- RPL10: part of, ISS
- RPL10L: part of, ISS
- RPL18: part of, ISS

cytosolic ribosome (cellular component, GO:0022626)
- APOD: located in, ISS

cytosolic small ribosomal subunit (cellular component, GO:0022627)
- RPS26: part of, ISS

dendrite (cellular component, GO:0030425)
- APOD: located in, ISS
- CAPN2: located in, ISS
- GRIA1: located in, ISS
- NSG1: located in, ISS
- G7PM54: located in, ISS
- MAGEE1 (Melanoma-associated antigen E1): located in, ISS PMID:14623885
- ATCAY: located in, ISS
- G7NZK8: located in, ISS
- SEPTIN4: located in, ISS
- TMEM266: located in, ISS
- RGS8: located in, ISS
- OPRM1: located in, ISS
- GRIA4: located in, ISS

dendrite cytoplasm (cellular component, GO:0032839)
- SOD1: located in, ISS

dendrite membrane (cellular component, GO:0032590)
- SGCE: located in, ISS

dendritic shaft (cellular component, GO:0043198)
- G7PM54: located in, ISS
- SYNDIG1: located in, ISS
- RTN4R: located in, ISS

dendritic spine (cellular component, GO:0043197)
- GRIK3: located in, IDA PMID:11698586
- GRIA1: located in, ISS
- G7PM54: located in, ISS
- GRIK2: located in, IDA PMID:11698586
- GRIK5: located in, IDA PMID:11698586
- SYNDIG1: located in, ISS

dendritic tree (cellular component, GO:0097447)
- ELOVL5: located in, ISS

dense body (cellular component, GO:0097433)
- ACTB: located in, ISS
- ACTN1: located in, ISS

deuterosome (cellular component, GO:0098536)
- DEUP1: located in, ISS

dynein axonemal particle (cellular component, GO:0120293)
- DNAAF3: located in, ISS
- DNAAF8: located in, ISS
- HSP90AB1: located in, ISS
- STIP1: located in, ISS
- DNALI1: located in, ISS

early endosome (cellular component, GO:0005769)
- PTP4A1: located in, EXP PMID:10814835
- LAPTM4B: located in, ISS
- SNX7: is active in, ISS
- RAB5A: located in, ISS
- MLC1: located in, ISS
- APP: located in, ISS; part of, ISS
- PSEN1: located in, ISS
- CFTR: located in, ISS
- CLN3: located in, ISS
- CXCR4: located in, ISS

early endosome membrane (cellular component, GO:0031901)
- GRIA1: located in, ISS
- NSG1: located in, ISS
- SNX7: located in, ISS
- RAB5A: located in, ISS
- ATP13A3: located in, ISS
- PLD3: located in, ISS
- PSEN1: located in, ISS
- SYNDIG1: located in, ISS
- CFTR: located in, ISS
- ARL8B: located in, ISS
- CLN3: located in, ISS
- VAMP3: located in, ISS

early phagosome (cellular component, GO:0032009)
- RAB5A: located in, ISS

endomembrane system (cellular component, GO:0012505)
- LAPTM4B: located in, ISS
- NRBP1: located in, ISS
- SLC2A12 (Solute carrier family 2, facilitated glucose transporter member 12): located in, ISS

endoplasmic reticulum (cellular component, GO:0005783)
- TMEM35A: located in, ISS
- AGPAT4: located in, ISS
- DHCR24: located in, ISS
- LSG1: located in, ISS
- G7NYT7 (Protein SEC13 homolog): located in, IDA PMID:19966784
- ATL1: located in, ISS
- ACSBG1: located in, ISS
- PTP4A1: located in, EXP PMID:10814835
- NSG1: located in, ISS
- PPT1: located in, ISS
- Tmem97: is active in, ISS
- AHCY: located in, ISS
- MYOC: located in, ISS
- HTN1: is active in, ISS
- MLC1: located in, ISS
- APP: located in, ISS
- NPC2: located in, ISS
- GJA1: located in, ISS
- GANAB: located in, ISS
- PSEN1: located in, ISS
- Q4R8B2: located in, ISS
- ZNRF4: is active in, ISS
- SELENOK: located in, ISS
- ELOVL4: located in, ISS
- UFL1: located in, ISS
- HSD17B11 (Estradiol 17-beta-dehydrogenase 11): located in, ISS
- SIRT6: located in, ISS; is active in, ISS
- TP53: located in, ISS
- CLN3: located in, ISS
- Q4R7R0: located in, ISS
- HADHB: located in, ISS
- Q4R501: located in, ISS
- SRP54: located in, ISS

endoplasmic reticulum exit site (cellular component, GO:0070971)
- MPPE1: located in, ISS

endoplasmic reticulum lumen (cellular component, GO:0005788)
- CES1: located in, ISS
- CALR: located in, ISS
- HSP90B1: located in, ISS
- TOR1A: located in, ISS

endoplasmic reticulum membrane (cellular component, GO:0005789)
- RETSAT: located in, ISS PMID:15358783; located in, ISS
- TMEM35A: located in, ISS
- ABHD12: located in, ISS
- AGPAT4: located in, ISS
- ATL2: located in, ISS
- DHCR24: located in, ISS
- ATL1: located in, ISS
- CYB5R3: located in, ISS; is active in, ISS
- GRIA1: located in, ISS
- NSG1: located in, ISS
- HSD17B12: located in, ISS
- MSMO1 (Methylsterol monooxygenase 1): located in, ISS
- EMC7: located in, ISS
- CYP17A1: located in, ISS
- ARL6IP5: located in, ISS
- PIGM: located in, ISS
- TPTE2: located in, ISS
- ATP10D: located in, ISS
- TBXAS1: located in, ISS
- SOAT1: located in, ISS
- G7P728 (Calnexin): located in, ISS
- CYP1A1: located in, ISS
- RPN1 (Dolichyl-diphosphooligosaccharide--protein glycosyltransferase subunit 1): located in, ISS
- PLD3: located in, ISS
- PSEN1: located in, ISS
- Q4R8B2: located in, ISS
- SPCS2 (Signal peptidase complex subunit 2): located in, ISS
- LMBRD1: located in, ISS
- ZNRF4: located in, ISS
- SELENOK: located in, ISS
- LMBR1L: located in, ISS
- ELOVL4: located in, ISS
- RNF133: located in, ISS
- UFL1: located in, ISS; is active in, ISS
- ALDH3A2: located in, ISS
- CFTR: located in, ISS
- DNAJC18 (DnaJ homolog subfamily C member 18): located in, ISS
- CYP2E1: located in, ISS
- CCDC47: located in, ISS
- RAB2A: located in, ISS
- CLN3: located in, ISS
- YIPF5: located in, ISS
- SLC35B4 (Nucleotide sugar transporter SLC35B4): located in, ISS
- SLC30A1: located in, ISS
- VPS13A: located in, ISS
- TMX2: located in, ISS
- CYP1A2: located in, ISS
- ZDHHC16: located in, ISS
- SPTLC1: located in, ISS
- TOR1A: located in, ISS

endoplasmic reticulum tubular network (cellular component, GO:0071782)
- ATL1: located in, ISS

endoplasmic reticulum tubular network membrane (cellular component, GO:0098826)
- ATL2: is active in, ISS
- ATL1: is active in, ISS

endoplasmic reticulum-Golgi intermediate compartment (cellular component, GO:0005793)
- Q4R8B2: located in, ISS

endoplasmic reticulum-Golgi intermediate compartment membrane (cellular component, GO:0033116)
- MPPE1: located in, ISS
- RAB2A: located in, ISS

endosome (cellular component, GO:0005768)
- ATP6V1E1: located in, ISS
- LAPTM4B: located in, ISS
- NSG1: located in, ISS
- RAB5A: located in, ISS
- MLC1: located in, ISS
- CLVS2: located in, ISS
- OPRM1: located in, ISS

endosome membrane (cellular component, GO:0010008)
- SNX1: located in, ISS
- ITM2B: located in, ISS
- SNX2: located in, ISS
- LAPTM4B: located in, ISS
- NSG1: located in, ISS
- UBE2D3: located in, ISS
- RAB5A: located in, ISS
- RAB8A: located in, ISS
- PLD3: located in, ISS
- FCGRT (IgG receptor FcRn large subunit p51): located in, ISS
- VPS13A: located in, ISS
- FFAR4: located in, ISS

euchromatin (cellular component, GO:0000791)
- RBMX: located in, ISS

eukaryotic translation initiation factor 2B complex (cellular component, GO:0005851)
- EIF2B3: part of, ISS PMID:27023709; part of, ISS
- EIF2B1: part of, ISS PMID:27023709; part of, ISS

eukaryotic translation initiation factor 3 complex (cellular component, GO:0005852)
- EIF3E: part of, ISS
- EIF3D: part of, ISS
- EIF3F: part of, ISS

excitatory synapse (cellular component, GO:0060076)
- SYNDIG1: located in, ISS

external side of plasma membrane (cellular component, GO:0009897)
- Mafa-DRB: located in, ISS
- mafa-DRB: located in, ISS
- CCR5: located in, ISS
- RTN4R: located in, ISS

extracellular exosome (cellular component, GO:0070062)
- RBMX: located in, ISS
- MYOC: located in, ISS
- APOE: located in, ISS

extracellular matrix (cellular component, GO:0031012)
- G7PB17: located in, ISS
- Q4R461: located in, ISS
- EFEMP1: located in, ISS
- APOE: located in, ISS

extracellular region (cellular component, GO:0005576)
- CETP: located in, NAS PMID:1931878; located in, IDA PMID:24293641
- REN: located in, ISS
- CPE (Carboxypeptidase E): located in, ISS
- FSHB: located in, IDA PMID:10612425
- WNT7A (Protein Wnt-7a): located in, ISS
- Q4R5N0: located in, ISS
- PRSS37: located in, ISS
- ASAH1: located in, ISS
- IFNG: located in, ISS
- GPI: located in, ISS
- ITM2B: located in, ISS
- APOC2 (Apolipoprotein C-II): located in, ISS
- CELA1: located in, ISS
- APOD: located in, ISS
- MGAT4A: located in, ISS
- SPINK2: located in, ISS
- G7NXS8: located in, ISS
- IL6: located in, ISS
- Q4R461: located in, ISS
- G7PXW6: located in, ISS
- IL11: located in, ISS
- SOD1: located in, ISS
- PPT1: located in, ISS
- SNCA: located in, ISS
- BGLAP: located in, EXP PMID:6978733
- FCGR3A: located in, ISS
- SST (Somatostatin): located in, ISS
- GDF15: located in, EXP PMID:29046435; located in, ISS
- IL1A: located in, ISS
- IL1RN (Interleukin-1 receptor antagonist protein): located in, ISS
- EPDR1 (Mammalian ependymin-related protein 1): located in, ISS
- EFEMP1: located in, ISS
- PTH: located in, ISS
- Q4R8E5: located in, ISS
- DEFB118: located in, ISS
- MYOC: located in, ISS
- CGA: located in, IDA PMID:10612425
- CCL2: located in, ISS
- APP: located in, ISS
- IFNB1: located in, ISS
- APOC3 (Apolipoprotein C-III): located in, ISS
- MBL2: located in, ISS
- NPC2: located in, ISS
- MAN2B1: located in, ISS
- IL4: located in, ISS
- CAMP: located in, ISS
- KL: located in, ISS
- DEFB1: located in, ISS
- Q95K97: located in, ISS
- APOC1B (Apolipoprotein C-I, basic form): located in, ISS
- HSP90AB1: located in, ISS
- CTSK: located in, ISS
- IL10: located in, ISS
- CD59: located in, ISS
- HMGB1: located in, ISS
- C1R: located in, ISS
- CCK: located in, ISS
- TAFA4: located in, ISS
- CRYAB: located in, ISS
- MIF: located in, ISS
- G7NXZ7: located in, ISS (part of cerebrospinal fluid; part of blood serum; part of seminal fluid)
- DAO: located in, ISS
- OSTN: located in, ISS
- MSTN: located in, ISS
- APOE: located in, ISS
- DEFB126: located in, EXP PMID:12773404; located in, NAS PMID:10491631
- APOC1A (Apolipoprotein C-I, acidic form): located in, ISS
- A0A2K5U0U5: located in, ISS
- ASIP: located in, ISS
- IL1B: located in, ISS

extracellular vesicle (cellular component, GO:1903561)
- APOE: located in, ISS

filopodium (cellular component, GO:0030175)
- G7PAP7: located in, ISS (part of mesenchymal stem cell)
- G7PMI2: located in, ISS (part of mesenchymal stem cell)
- TUBB3: located in, ISS

focal adhesion (cellular component, GO:0005925)
- ACTB: located in, ISS
- ACTN1: located in, ISS
- BCAR3: located in, ISS
- EPHA2: located in, ISS

follicle-stimulating hormone complex (cellular component, GO:0016914)
- FSHB: part of, IDA PMID:10612425; part of, ISS
- CGA: part of, IDA PMID:10612425; part of, ISS

gamma-secretase complex (cellular component, GO:0070765)
- PSEN1: part of, ISS

gamma-tubulin ring complex (cellular component, GO:0000931)
- TUBGCP5: part of, ISS PMID:11694571

gap junction (cellular component, GO:0005921)
- GJA1: located in, ISS

glial cell projection (cellular component, GO:0097386)
- SIRT2: located in, ISS

glucosidase II complex (cellular component, GO:0017177)
- GANAB: part of, ISS

glycosylphosphatidylinositol-mannosyltransferase I complex (cellular component, GO:1990529)
- PIGM: part of, ISS

growth cone (cellular component, GO:0030426)
- PSEN1: located in, ISS
- TUBB3: located in, ISS
- TOR1A: located in, ISS

heterochromatin (cellular component, GO:0000792)
- ASB7: is active in, ISS
- SIRT2: located in, ISS

high-density lipoprotein particle (cellular component, GO:0034364)
- APOE: part of, ISS

histone deacetylase complex (cellular component, GO:0000118)
- ZNF541: part of, ISS
- HDAC11: part of, TAS PMID:12711221

hyaluranon cable (cellular component, GO:0036117)
- G7NXS8: located in, ISS

inclusion body (cellular component, GO:0016234)
- MT3: located in, ISS

inner acrosomal membrane (cellular component, GO:0002079)
- SPAM1: located in, IDA PMID:10369396

inner dense plaque of desmosome (cellular component, GO:0090637)
- ACTN1: located in, ISS

integrator complex (cellular component, GO:0032039)
- INTS9: part of, ISS

intercalated disc (cellular component, GO:0014704)
- GJA1: located in, ISS

intermediate filament (cellular component, GO:0005882)
- VIM: located in, ISS

intermediate-density lipoprotein particle (cellular component, GO:0034363)
- APOE: part of, ISS

intracellular membrane-bounded organelle (cellular component, GO:0043231)
- GANAB: located in, ISS
- RNF125: located in, ISS
- SPATA18: located in, ISS
- CYP4F45: located in, ISS

intraciliary transport particle B (cellular component, GO:0030992)
- CLUAP1: part of, ISS
- IFT56: part of, ISS
- IFT22 (Intraflagellar transport protein 22 homolog): part of, ISS

juxtaparanode region of axon (cellular component, GO:0044224)
- SIRT2: located in, ISS

kainate selective glutamate receptor complex (cellular component, GO:0032983)
- GRIA4: part of, ISS

kinetochore (cellular component, GO:0000776)
- KIF2C: located in, ISS
- DYNLL1: located in, ISS
- NDC80: located in, ISS

lamellipodium (cellular component, GO:0030027)
- ACTN1: located in, ISS
- CFL1: located in, ISS
- G7PAP7: located in, ISS (part of mesenchymal stem cell)
- G7PMI2: located in, ISS (part of mesenchymal stem cell)
- G7P4P6: located in, ISS
- TUBB3: located in, ISS
- EPHA2: located in, ISS

large ribosomal subunit (cellular component, GO:0015934)
- RPL27: part of, ISS

late endosome (cellular component, GO:0005770)
- TMEM59: located in, ISS
- WDR48: located in, ISS
- NSG1: located in, ISS
- AP5M1: located in, ISS
- MCOLN1: located in, ISS
- CLN3: located in, ISS
- CXCR4: located in, ISS

late endosome membrane (cellular component, GO:0031902)
- LAPTM4A (Lysosomal-associated transmembrane protein 4A): located in, ISS
- TMEM59: located in, ISS
- LAPTM4B: located in, ISS
- NSG1: located in, ISS
- ATP13A3: located in, ISS
- PLD3: located in, ISS
- PIP4P1: located in, ISS
- ARL8B: located in, ISS
- MCOLN1: located in, ISS

lateral element (cellular component, GO:0000800)
- SYCP3: located in, ISS

lateral loop (cellular component, GO:0043219)
- SIRT2: located in, ISS

lateral plasma membrane (cellular component, GO:0016328)
- ACTN1: located in, ISS

leading edge membrane (cellular component, GO:0031256)
- EPHA2: located in, ISS

lipid droplet (cellular component, GO:0005811)
- CES1: located in, ISS
- HSD17B11: located in, ISS
- AQP7: located in, ISS
- VPS13A: located in, ISS

low-density lipoprotein particle (cellular component, GO:0034362)
- APOE: part of, ISS

lysosomal lumen (cellular component, GO:0043202)
- NSG1: located in, ISS
- EPDR1: located in, ISS
- ACP2 (Lysosomal acid phosphatase): located in, ISS
- LGMN: is active in, ISS
- PLD3: located in, ISS; is active in, ISS
- MAN2B1: located in, ISS

lysosomal membrane (cellular component, GO:0005765)
- LAPTM4A: located in, ISS
- TMEM59: located in, ISS
- BLOC1S2: located in, ISS
- LAPTM4B: located in, ISS
- ACP2: located in, ISS
- LMBRD1: located in, ISS
- PIP4P1: located in, ISS
- ARL8B: located in, ISS; colocalizes with, ISS
- MCOLN1: located in, ISS; is active in, ISS
- CLN3: located in, ISS
- ARF1: located in, ISS
- ATP1B1: located in, ISS
- VPS13A: located in, ISS
- FFAR4: located in, ISS

lysosome (cellular component, GO:0005764)
- RAB3A: located in, ISS
- GLB1: located in, ISS
- TPP1: located in, ISS; located in, ISS PMID:14609438
- ASAH1: located in, ISS
- ITM2C: located in, ISS
- TMEM59: located in, ISS
- LIPA: located in, ISS
- WDR48: located in, ISS
- PCYOX1: located in, ISS
- CTSB: located in, ISS
- G7NXS8: located in, ISS
- LAPTM4B: located in, ISS
- PPT1: located in, ISS
- Tmem97: located in, ISS
- FUCA1 (Tissue alpha-L-fucosidase): located in, ISS
- CTSC: located in, ISS
- MLC1: located in, ISS
- LGMN: located in, ISS
- RAB8A: located in, ISS
- NPC2: located in, ISS
- AP5M1: located in, ISS
- ARL8B: located in, ISS
- MCOLN1: located in, ISS
- CTSK: located in, ISS
- CLN3: located in, ISS
- CRYAB: located in, ISS
- CXCR4: located in, ISS
- IL1B: located in, ISS
- HCK: located in, ISS

mRNA cap methyltransferase RNMT:RAMAC complex (cellular component, GO:0160130)
- RNMT: part of, ISS

manchette (cellular component, GO:0002177)
- CCDC181: located in, ISS
- PPP1R42: located in, ISS
- SPMIP6: located in, ISS
- DRC9: located in, ISS

meiotic spindle (cellular component, GO:0072687)
- SIRT2: located in, ISS
- SKA2: located in, ISS

melanosome (cellular component, GO:0042470)
- TPP1: located in, ISS
- CTSB: located in, ISS
- AHCY: located in, ISS
- RAN: located in, ISS
- HSP90AA1: located in, ISS
- RAB5A: located in, ISS
- GANAB: located in, ISS
- HSP90B1: located in, ISS
- YWHAB: located in, ISS
- HSP90AB1: located in, ISS
- RAB2A: located in, ISS
- SLC1A5: located in, ISS

membrane (cellular component, GO:0016020)
- FIBCD1: located in, ISS
- ABHD12: located in, ISS
- REN: located in, ISS
- PTGES: located in, ISS
- RPS8: located in, ISS
- FSHR: located in, ISS
- CDC42: located in, ISS
- RAB1B: located in, ISS
- PICK1: located in, ISS
- GNAI2: located in, ISS
- BCAR3: located in, ISS
- NSG1: located in, ISS
- EMC7: located in, ISS
- G7NXT3: located in, ISS (part of pinealocyte; part of pineal body)
- SNCA: located in, ISS
- Q4R5X4: located in, ISS
- SLC39A12: located in, ISS
- P2RY12: located in, ISS
- G7NWZ1: located in, ISS
- RAB5A: located in, ISS
- RHO: located in, ISS
- MLC1: located in, ISS
- APP: located in, ISS
- DPEP3: located in, ISS
- PSEN1: located in, ISS
- Q4R8B2: located in, ISS
- AP5M1: located in, ISS
- SLC26A8: located in, ISS
- CFTR: located in, ISS
- FA2H: located in, ISS
- DEFB1: located in, ISS
- NHERF1: located in, ISS
- MCOLN1: located in, ISS
- CLN3: located in, ISS
- SLC25A31: located in, ISS
- ABHD16A: located in, ISS
- SLC1A5: located in, ISS
- TLR2: located in, ISS

membrane microdomain (cellular component, GO:0098857)
- BEST1: located in, ISS

membrane raft (cellular component, GO:0045121)
- TPP1: located in, ISS
- FAS: located in, ISS
- PRNP: colocalizes with, ISS
- PPT1: located in, ISS
- MLC1: located in, ISS
- RTN4R: located in, ISS
- CLN3: located in, ISS
- TLR2: located in, ISS

methionine adenosyltransferase complex (cellular component, GO:0048269)
- MAT2A: part of, ISS

methylosome (cellular component, GO:0034709)
- SNRPD1: part of, ISS
- PRMT5: part of, ISS

microtubule (cellular component, GO:0005874)
- CFAP100: located in, ISS
- CDK5RAP2: located in, ISS

microtubule cytoskeleton (cellular component, GO:0015630)
- TUBA1B: is active in, ISS
- TTLL10: located in, ISS
- PPP1R42: located in, ISS
- TUBB3: is active in, ISS

microtubule organizing center (cellular component, GO:0005815)
- PPP1R42: located in, ISS
- TEKT2: located in, ISS

microtubule plus-end (cellular component, GO:0035371)
- KIF2C: located in, ISS
- CDK5RAP2: located in, ISS

microvesicle (cellular component, GO:1990742)
- DEFB1: located in, ISS

microvillus (cellular component, GO:0005902)
- NHERF1: located in, ISS

microvillus membrane (cellular component, GO:0031528)
- NHERF1: located in, ISS

midbody (cellular component, GO:0030496)
- YPEL5: located in, ISS
- CDC42: located in, ISS
- GNAI2: located in, ISS
- GNB2L1: located in, ISS
- ATXN10: located in, ISS
- RAB8A: located in, ISS
- CEP44: located in, ISS
- KATNA1: located in, ISS
- RALB: located in, ISS
- SIRT2: located in, ISS

mitochondria-associated endoplasmic reticulum membrane contact site (cellular component, GO:0044233)
- VPS13A: located in, ISS
- TMX2: is active in, ISS

mitochondrial [2Fe-2S] assembly complex (cellular component, GO:0099128)
- FXN: part of, ISS

mitochondrial crista junction (cellular component, GO:0044284)
- MICOS13: located in, ISS

Organism: Macaca fascicularis
